# host-mediated suppression of viral proces

Organism: Sus scrofa
Source: Gene Ontology annotations
Aspect: biological process
Evidence codes: IBA biological aspect of ancestor

A process in which a host organism interferes with, inhibits or disrupts a process being mediated by a virus with which it is infected.

Genes annotated directly (1):
- PTX3 (pentraxin 3): involved in, IBA

Further genes annotated to more specific terms (11):
APCS CCL3L1 F1RTW1 HMGA2 HMOX1 HMOX2 JUN POU2F3 TARDBP TFAP4 ZNF639

Identifier: GO:0044793
Synonyms: negative regulation by host of viral process
Parent terms: is a host-mediated perturbation of viral process
Child terms with annotated genes: host-mediated suppression of viral transcription (10); negative regulation by host of viral glycoprotein metabolic process (2)
